Organism: Homo sapiens
Source: Harmonizome dataset NURSA Protein-Protein Interactions
Set type: interacting protein
Association: protein-protein associations by co-occurrence of proteins in complexes recovered using IP-MS
Measurement: protein complex by immuno-precipitation followed by mass spectrometry

Genes (1):
UBQLN4

Gene list: PRKAR2B
protein kinase, cAMP-dependent, regulatory, type II, beta. cAMP is a signaling molecule important for a variety of cellular functions. cAMP exerts its effects by activating the cAMP-dependent protein kinase, which transduces the signal through phosphorylation of different target proteins. The inactive kinase holoenzyme is a tetramer composed of two regulatory and two catalytic subunits. cAMP causes the dissociation of the inactive holoenzyme into a dimer of regulatory subunits bound to four cAMP and two free monomeric catalytic subunits. Four different regulatory subunits and three catalytic subunits have been identified in humans. The protein encoded by this gene is one of the regulatory subunits. This subunit can be phosphorylated by the activated catalytic subunit. This subunit has been shown to interact with and suppress the transcriptional activity of the cAMP responsive element binding protein 1 (CREB1) in activated T cells. Knockout studies in mice suggest that this subunit may play an important role in regulating energy balance and adiposity. The studies also suggest that this subunit may mediate the gene induction and cataleptic behavior induced by haloperidol. [provided by RefSeq, Jul 2008] (NCBI Entrez Gene Database, 5577)
Link: http://www.ncbi.nlm.nih.gov/gene/5577
